Organism: Mus musculus
Source: miEAA, miRTarBase mature

microRNAs (1):
mmu-miR-3086-5p

microRNA set: Thsd7a
